Compound: PD133446
Species: Homo sapiens
Database: Probes & Drugs

Targets (4):
- ADORA2B (adenosine A2b receptor): cellular pActivity 6.92
- ADORA1 (adenosine A1 receptor): cellular pActivity 6.6
- ADORA2A (adenosine A2a receptor): cellular pActivity 7.11
- ADORA3 (adenosine A3 receptor): cellular pActivity 7.05
